Relations of Homo sapiens SENP2 in MSigDB transcription factor motif sets, through Pathway Commons

SENP2 has its expression controlled by ATF2; ATF3; CREB1; E4F1; FOXN1; HNF4A; JUN; MAZ; SP1; TP53.